Hydrolase Act, Acting on Carbon-Nitrogen (But Not Peptide) Bonds, in Cyclic Amidines (GO:0016814)
Homo sapiens, Enrichr library GO Molecular Function 2026

Set type: genes annotated to a Gene Ontology molecular function
Resource: http://www.geneontology.org/

Genes (18):
DCTD, CDADC1, ADA, CDA, MAPDA, GDA, APOBEC2, APOBEC3G, APOBEC3F, APOBEC3C, APOBEC3A, APOBEC3D, AICDA, LACC1, ADA2, APOBEC3H, APOBEC1, APOBEC3B
